Organism: Homo sapiens
Source: Rat Genome Database disease ontology annotations (part 1 of 2)
Evidence codes: EXP inferred from experiment; IDA direct assay; IMP mutant phenotype; ISO sequence orthology

Genes annotated directly (911):
- SLC25A30: EXP from CTD PMID:25380136
- MT1A: EXP from CTD PMID:17072980
- DIO1: EXP from CTD PMID:17072980
- FLI1 (Fli-1 proto-oncogene, ETS transcription factor): EXP from CTD PMID:25380136
- ANO6: EXP from CTD PMID:25380136
- IQGAP1: EXP from CTD PMID:25380136
- MALAT1: EXP from CTD PMID:26435214
- MMP1: EXP from CTD PMID:12557150
- SLC39A6: EXP from CTD PMID:25380136
- LTA4H (leukotriene A4 hydrolase): EXP from CTD PMID:25380136
- CCR5: ISO PMID:19603542 | treatment, ISO PMID:19603542
- LRAT: EXP from CTD PMID:25380136
- SHISA3: EXP from CTD PMID:25380136
- CDKN1A: EXP from CTD PMID:25380136
- PRTG (protogenin): EXP from CTD PMID:25380136
- CNPY4: EXP from CTD PMID:25380136
- PLTP (phospholipid transfer protein): EXP from CTD PMID:25380136
- PLA2G12A: EXP from CTD PMID:25380136
- PPARG: ISO PMID:18594976 | treatment, ISO PMID:22529699
- OSM: EXP from CTD PMID:17640959
- IDO1: ISO PMID:28465467 | severity, ISO PMID:28465467
- CD48: EXP from CTD PMID:25380136
- MAPK3: treatment, ISO PMID:27396351
- GSTA3: EXP from CTD PMID:25380136
- HYKK: EXP from CTD PMID:25380136
- NR1H4: ISO PMID:24259407 | treatment, ISO PMID:15980055; ISO PMID:27993716
- STARD13: EXP from CTD PMID:25380136
- ARHGDIB: EXP from CTD PMID:25380136
- GCHFR: EXP from CTD PMID:25380136
- MIR182: ISO PMID:29323718
- CXCL13: EXP from CTD PMID:25380136
- LBP: EXP from CTD PMID:17072980
- OTC: EXP from CTD PMID:25380136; ISO PMID:7865721
- PPP1R18 (protein phosphatase 1 regulatory subunit 18): EXP from CTD PMID:25380136
- FHL1: EXP from CTD PMID:25380136
- SLC39A8: EXP from CTD PMID:25380136
- ACBD4: EXP from CTD PMID:25380136
- DUS1L: EXP from CTD PMID:25380136
- KCNJ8: EXP from CTD PMID:25380136
- JDP2: EXP from CTD PMID:25380136
- IGSF6: EXP from CTD PMID:25380136
- ST14: EXP from CTD PMID:25380136
- ARL8A: EXP from CTD PMID:25380136
- TIMP1: EXP from CTD PMID:16507762; ISO PMID:8707259
- AADAT: EXP from CTD PMID:25380136
- ENTPD2 (ectonucleoside triphosphate diphosphohydrolase 2): ISO PMID:15651265
- RAMP2: ISO PMID:16713642
- GALC (galactosylceramidase): EXP from CTD PMID:25380136
- SLC37A4: EXP from CTD PMID:17072980
- PYCR1: EXP from CTD PMID:25380136
- FAM167B: EXP from CTD PMID:25380136
- VOPP1: EXP from CTD PMID:25380136
- DYSF: EXP from CTD PMID:25380136
- CDKN3: EXP from CTD PMID:25380136
- NLRC5: EXP from CTD PMID:26806094
- SRGN: EXP from CTD PMID:25380136
- RCN1: EXP from CTD PMID:25380136
- COL5A1: EXP from CTD PMID:25380136
- A2M: EXP from CTD PMID:25380136
- ABAT: EXP from CTD PMID:25380136
- RMDN2: EXP from CTD PMID:25380136
- DBNDD2: EXP from CTD PMID:25380136
- TAX1BP3: EXP from CTD PMID:25380136
- IFI16: ISO from CTD PMID:25380136
- BLVRA: EXP from CTD PMID:25380136
- SELENOP: EXP from CTD PMID:25380136
- LMO2 (LIM domain only 2): EXP from CTD PMID:25380136
- MYADM: EXP from CTD PMID:25380136
- RAB32: EXP from CTD PMID:25380136
- CD38: EXP from CTD PMID:25380136; ISO PMID:16343077
- BMP4: ISO PMID:16447265
- TOR4A: EXP from CTD PMID:25380136
- PTGER2 (prostaglandin E receptor 2): EXP from CTD PMID:25380136
- GNAI2: EXP from CTD PMID:25380136
- S100A10: EXP from CTD PMID:25380136
- EDN1: EXP from CTD PMID:12609069
- SPSB4: EXP from CTD PMID:25380136
- PLG: EXP from CTD PMID:14716496
- PTPN1: EXP from CTD PMID:26739621
- C1orf210: ISO from CTD PMID:25380136
- PLAT (plasminogen activator, tissue type): EXP from CTD PMID:25380136; ISO PMID:20035854
- ACE: ISO PMID:23663763; ISO PMID:8445218 | severity, ISO PMID:19424597; ISO PMID:24035938
- NDRG2: EXP from CTD PMID:25380136
- CLIC2: EXP from CTD PMID:25380136
- SNX7 (sorting nexin 7): EXP from CTD PMID:25380136
- ECT2: EXP from CTD PMID:25380136
- AEN: EXP from CTD PMID:25380136
- CD24: EXP from CTD PMID:25380136
- NAT8: EXP from CTD PMID:25380136
- CD68: EXP from CTD PMID:25380136
- HLA-DMB (major histocompatibility complex, class II, DM beta): ISO from CTD PMID:25380136
- SOAT1: EXP from CTD PMID:25380136
- ZNF705A: ISO from CTD PMID:25380136
- COL4A1: EXP from CTD PMID:25380136
- C5AR1: EXP from CTD PMID:25380136 | treatment, ISO PMID:15995705
- CYP7A1: treatment, ISO PMID:15521018
- SENP2: EXP from CTD PMID:29535048
- HLA-DMA: ISO from CTD PMID:25380136
- COL6A2: EXP from CTD PMID:25380136; ISO PMID:7791542
- APOBEC1: EXP from CTD PMID:25380136
- CYGB: EXP from CTD PMID:16581302
- NHSL3: EXP from CTD PMID:25380136
- COL12A1: EXP from CTD PMID:25380136
- FCGR1A (Fc gamma receptor Ia): EXP from CTD PMID:25380136
- TIAL1: EXP from CTD PMID:25380136
- CCNG1: EXP from CTD PMID:25380136
- GLIPR1: EXP from CTD PMID:25380136
- CCDC126: EXP from CTD PMID:25380136
- ADRB1: ISO PMID:19785950
- CDC42SE1: EXP from CTD PMID:25380136
- FRY: EXP from CTD PMID:25380136
- SCD (stearoyl-CoA desaturase): ISO from CTD PMID:25380136
- VASP: EXP from CTD PMID:25380136
- SREBF1: EXP from CTD PMID:25380136
- CMTM3: EXP from CTD PMID:25380136
- PRLR: EXP from CTD PMID:25380136
- FABP7: EXP from CTD PMID:17072980
- ARPC1B: EXP from CTD PMID:25380136
- BCL2: ISO PMID:17938867 | treatment, ISO PMID:24218972
- IYD (iodotyrosine deiodinase): EXP from CTD PMID:25380136
- WFDC21P: ISO from CTD PMID:25380136
- TUSC3: EXP from CTD PMID:25380136
- TMEM165: EXP from CTD PMID:25380136
- AGT (angiotensinogen): EXP from CTD PMID:12667390
- PPP1R3B: EXP from CTD PMID:25380136
- TSTD3P: ISO from CTD PMID:25380136
- TUBB6: EXP from CTD PMID:25380136
- RGS10: EXP from CTD PMID:25380136
- GJA1: EXP from CTD PMID:25380136
- BGN (biglycan): EXP from CTD PMID:25380136
- ABLIM3: EXP from CTD PMID:25380136
- TMBIM1 (transmembrane BAX inhibitor motif containing 1): EXP from CTD PMID:25380136
- NOX4: EXP from CTD PMID:25380136
- RBL2: EXP from CTD PMID:25380136
- CXCL12 (C-X-C motif chemokine ligand 12): EXP from CTD PMID:25380136
- CREB1: ISO PMID:27279449
- SLC17A2: EXP from CTD PMID:25380136
- COL6A1: EXP from CTD PMID:25380136
- ZBTB4: EXP from CTD PMID:25380136
- CRY1: EXP from CTD PMID:25380136
- DOCK7: EXP from CTD PMID:25380136
- LGALS2: EXP from CTD PMID:25380136
- BIRC3: EXP from CTD PMID:25380136
- NBEA: EXP from CTD PMID:25380136
- TMSB10: EXP from CTD PMID:25380136
- KRT18: EXP from CTD PMID:15999547; ISO PMID:21138630
- VSIR: EXP from CTD PMID:25380136
- GJA4: EXP from CTD PMID:25380136
- IL17F: treatment, ISO PMID:30346985
- RXRA: IMP PMID:15566521
- IFNGR1 (interferon gamma receptor 1): EXP from CTD PMID:25380136
- AQP7 (aquaporin 7): EXP from CTD PMID:17072980
- SERPINA7: EXP from CTD PMID:25380136
- SDR42E1 (short chain dehydrogenase/reductase family 42E, member 1): EXP from CTD PMID:25380136
- TNFRSF12A: EXP from CTD PMID:25380136
- MMP13: EXP from CTD PMID:17404313 | treatment, ISO PMID:10623612
- CDO1: EXP from CTD PMID:17072980
- ECE1 (endothelin converting enzyme 1): ISO PMID:16170464
- FGR: EXP from CTD PMID:25380136
- ATP6V1D: EXP from CTD PMID:25380136
- CTSS: EXP from CTD PMID:25380136
- MAPK1: treatment, ISO PMID:27396351
- PCK1: EXP from CTD PMID:17072980
- ABCC5: EXP from CTD PMID:25380136
- ADORA3: EXP from CTD PMID:25380136
- FAHD1: EXP from CTD PMID:25380136
- RBP4: ISO PMID:17337499
- GASK1B: EXP from CTD PMID:25380136
- SMARCC1: EXP from CTD PMID:25380136
- C1QB: EXP from CTD PMID:25380136
- UNC93B1: EXP from CTD PMID:25380136
- PTRH1: EXP from CTD PMID:25380136
- U2SURP: EXP from CTD PMID:25380136
- PTPRO: EXP from CTD PMID:25380136
- SERPINH1: EXP from CTD PMID:18376398
- ADH1C (alcohol dehydrogenase 1C (class I), gamma polypeptide): ISO from CTD PMID:25380136
- GH1: EXP from CTD PMID:15334695
- VIPR1: EXP from CTD PMID:25380136
- POMC: EXP from CTD PMID:16508911
- PLEKHB1: EXP from CTD PMID:25380136
- BMP7: EXP from CTD PMID:17127702
- C1QC: EXP from CTD PMID:25380136
- STK10 (serine/threonine kinase 10): EXP from CTD PMID:25380136
- HP: ISO PMID:16968543; ISO PMID:21806828
- ANGPT2: ISO PMID:18978178
- CSAD: EXP from CTD PMID:17072980
- TSPO: EXP from CTD PMID:25380136
- CROT (carnitine O-octanoyltransferase): EXP from CTD PMID:25380136
- TPM1: EXP from CTD PMID:25380136
- MAGEE1: EXP from CTD PMID:25380136
- XTBD1 (XRN2 binding domain containing 1): EXP from CTD PMID:25380136
- TMEM106A: EXP from CTD PMID:25380136
- MIR17 (microRNA 17): treatment, ISO PMID:28177765
- CNP: EXP from CTD PMID:25380136
- SYNRG: EXP from CTD PMID:25380136
- RMND5B: EXP from CTD PMID:25380136
- APMAP: EXP from CTD PMID:25380136
- TAP2: EXP from CTD PMID:25380136
- IL17RC: treatment, ISO PMID:30346985
- DRAM1: EXP from CTD PMID:25380136
- DPYS: EXP from CTD PMID:25380136
- SLC44A2: EXP from CTD PMID:25380136
- DAO: EXP from CTD PMID:25380136
- CERK: EXP from CTD PMID:25380136
- PRNP: EXP from CTD PMID:25380136
- PAQR9: EXP from CTD PMID:25380136
- FBN1: EXP from CTD PMID:25380136
- CYRIB: EXP from CTD PMID:25380136
- SLAMF9: EXP from CTD PMID:25380136
- GFAP: ISO PMID:29323718
- OLFML2B: EXP from CTD PMID:25380136
- SHCBP1: EXP from CTD PMID:25380136
- CYP17A1: EXP from CTD PMID:17072980
- WLS: EXP from CTD PMID:25380136
- IFRD1: EXP from CTD PMID:25380136
- SPARC: EXP from CTD PMID:18615449; ISO PMID:18615449; ISO PMID:8786698
- LGALS1: EXP from CTD PMID:25380136
- ALDH1L1: EXP from CTD PMID:15650968
- PDGFRB: EXP from CTD PMID:15623374; ISO PMID:15077122 | treatment, ISO PMID:18466260
- FBXO9 (F-box protein 9): EXP from CTD PMID:25380136
- CSF1R: EXP from CTD PMID:25380136
- IVD: EXP from CTD PMID:25380136
- AP3S1: EXP from CTD PMID:25380136
- ADHFE1: EXP from CTD PMID:25380136
- CYRIA: EXP from CTD PMID:25380136
- APONP: ISO from CTD PMID:25380136
- SPP1: ISO PMID:16221502
- CSF3: EXP from CTD PMID:15661404
- ANXA1: EXP from CTD PMID:25380136; ISO PMID:8755646
- RGN: EXP from CTD PMID:17072980
- ARG2: ISO PMID:11931836
- MGMT: EXP from CTD PMID:25380136
- ADGRE1: EXP from CTD PMID:25380136
- ADRB3: ISO PMID:19785950
- MT2A: EXP from CTD PMID:25380136
- KRT19: EXP from CTD PMID:25380136
- ACHE: EXP from CTD PMID:16496349
- EEIG2: EXP from CTD PMID:25380136
- C8G: EXP from CTD PMID:25380136
- MAP1LC3A: EXP from CTD PMID:25380136
- PTGS1: EXP from CTD PMID:25380136
- TFPI2: EXP from CTD PMID:25380136
- SGK2: EXP from CTD PMID:25380136
- PKD2: EXP from CTD PMID:25380136
- FMNL2: EXP from CTD PMID:25380136
- AFP: EXP from CTD PMID:17072980 | treatment, ISO PMID:30346985
- CELF2: EXP from CTD PMID:25380136
- AKR1C3: EXP from CTD PMID:25380136
- NCKAP1L: EXP from CTD PMID:25380136
- REEP5: EXP from CTD PMID:25380136
- PLD4: EXP from CTD PMID:25380136
- ABCB1: EXP from CTD PMID:17072980; ISO from CTD PMID:16182555
- CIDEA (cell death inducing DFFA like effector a): EXP from CTD PMID:25380136
- TBC1D9: EXP from CTD PMID:25380136
- CAV1: EXP from CTD PMID:25380136
- IFNG: EXP from CTD PMID:12389079; ISO PMID:28465467
- AKR1B1: EXP from CTD PMID:25380136
- G6PC1: EXP from CTD PMID:25380136
- BCR (BCR activator of RhoGEF and GTPase): EXP from CTD PMID:25380136
- APAF1: EXP from CTD PMID:25380136
- TFEC: EXP from CTD PMID:25380136
- FTCD: EXP from CTD PMID:25380136
- SLC22A23: EXP from CTD PMID:25380136
- PLOD2: EXP from CTD PMID:25380136
- CXCL16: EXP from CTD PMID:25380136
- GRK2: ISO PMID:17256744
- LOXL2: EXP from CTD PMID:25380136
- PRODH: EXP from CTD PMID:25380136
- LGALSL: EXP from CTD PMID:25380136
- KRT8: EXP from CTD PMID:17072980
- ID2: EXP from CTD PMID:17127702
- HTR2B: ISO PMID:16936262
- SLC25A24: EXP from CTD PMID:25380136
- CASP1: EXP from CTD PMID:25380136
- SRD5A1: EXP from CTD PMID:25380136
- ALDH1L2: EXP from CTD PMID:25380136
- FCGR3A: EXP from CTD PMID:25380136
- AHNAK: EXP from CTD PMID:25380136
- SLC19A2: EXP from CTD PMID:25380136
- HELLS: EXP from CTD PMID:25380136
- HLA-DQA1: ISO from CTD PMID:25380136
- RNF39 (ring finger protein 39): EXP from CTD PMID:25380136
- ZDHHC2: EXP from CTD PMID:25380136
- GSTM1: EXP from CTD PMID:15650968
- CD5L: EXP from CTD PMID:25380136
- ABCG8 (ATP binding cassette subfamily G member 8): EXP from CTD PMID:25380136
- RELA: EXP from CTD PMID:26806094
- NPDC1: EXP from CTD PMID:25380136
- APBB1IP: EXP from CTD PMID:25380136
- FKBP1A: EXP from CTD PMID:25380136
- C1orf21: ISO from CTD PMID:25380136
- PTPRC: EXP from CTD PMID:25380136
- ENPP2: EXP from CTD PMID:17072980; ISO PMID:17850827 | treatment, ISO PMID:20957682
- WIPF1: EXP from CTD PMID:25380136
- CTSE: EXP from CTD PMID:25380136
- NMI: EXP from CTD PMID:25380136
- PKLR: EXP from CTD PMID:25380136
- GNPDA1: EXP from CTD PMID:25380136
- AGFG1: EXP from CTD PMID:25380136
- ARL11: EXP from CTD PMID:25380136
- AIF1: EXP from CTD PMID:25380136
- NEK6: EXP from CTD PMID:25380136
- TGFBR1: IMP PMID:15723089; ISO PMID:16009107
- P2RX7: EXP from CTD PMID:37802476
- S100A6: EXP from CTD PMID:25380136
- DDC: EXP from CTD PMID:25380136; ISO PMID:18457899
- FXYD6: EXP from CTD PMID:25380136
- ANXA2: EXP from CTD PMID:25380136
- CD200R1: EXP from CTD PMID:25380136
- TRIM59: EXP from CTD PMID:25380136
- RHOQ: EXP from CTD PMID:25380136
- EIF4E3: EXP from CTD PMID:25380136
- ISG20: EXP from CTD PMID:25380136
- NFE2L2: EXP from CTD PMID:23341968
- INHBE: EXP from CTD PMID:17072980
- MFAP4 (microfibril associated protein 4): EXP from CTD PMID:25380136
- ITGAL: EXP from CTD PMID:25380136
- MTMR7: EXP from CTD PMID:25380136
- LBH: EXP from CTD PMID:25380136
- IL4: ISO PMID:28465467
- INSIG2: EXP from CTD PMID:25380136
- DOCK10: EXP from CTD PMID:25380136
- ACSL1: EXP from CTD PMID:25380136
- FGFR1: treatment, ISO PMID:21543745
- NREP: EXP from CTD PMID:25380136
- CCL2: EXP from CTD PMID:15492853; ISO PMID:19144177 | treatment, IMP PMID:15492853; ISO PMID:28437891
- GHR: EXP from CTD PMID:17072980; ISO PMID:12679928
- HSD17B6: EXP from CTD PMID:17072980
- MET: ISO PMID:16958060
- SLC23A1 (solute carrier family 23 member 1): EXP from CTD PMID:25380136
- SKIL: ISO PMID:19189315
- LGMN: EXP from CTD PMID:25380136
- GPNMB: EXP from CTD PMID:25380136
- ASNS: EXP from CTD PMID:25380136
- B2M (beta-2-microglobulin): ISO PMID:18777138
- GSN: EXP from CTD PMID:25380136; ISO PMID:14574581
- RAB40B: EXP from CTD PMID:25380136
- SERPINB9: EXP from CTD PMID:25380136
- SERPINC1: treatment, IDA PMID:16124052
- ANXA4: EXP from CTD PMID:25380136
- LRRC28 (leucine rich repeat containing 28): EXP from CTD PMID:25380136
- GCAT: EXP from CTD PMID:25380136
- SLC25A4: EXP from CTD PMID:25380136
- CEBPD: EXP from CTD PMID:25380136
- AGL: EXP from CTD PMID:25380136
- SLA: EXP from CTD PMID:25380136
- ARHGAP9: EXP from CTD PMID:25380136
- PTER: EXP from CTD PMID:25380136
- SDS: EXP from CTD PMID:25380136
- STAU2 (staufen double-stranded RNA binding protein 2): EXP from CTD PMID:25380136
- ADH4: EXP from CTD PMID:17072980
- SLC7A1: EXP from CTD PMID:25380136
- G0S2: EXP from CTD PMID:25380136
- OR51E2: ISO from CTD PMID:25380136
- GGH: EXP from CTD PMID:25380136
- ENPEP: EXP from CTD PMID:25380136
- NFKBIZ: EXP from CTD PMID:25380136
- LPXN: EXP from CTD PMID:25380136
- MYC: EXP from CTD PMID:25380136
- PRKCB (protein kinase C beta): EXP from CTD PMID:25380136
- SMAD1: ISO PMID:16447265
- GCNT1: EXP from CTD PMID:25380136
- ALDH1A1: EXP from CTD PMID:17072980
- PLSCR1: EXP from CTD PMID:25380136
- NFKBIA: EXP from CTD PMID:26806094
- OSGIN1: EXP from CTD PMID:25380136
- HGF (hepatocyte growth factor): EXP from CTD PMID:10677585
- CLIC1 (CLIC family member 1): EXP from CTD PMID:25380136
- FAT1: EXP from CTD PMID:25380136
- ISYNA1: EXP from CTD PMID:25380136
- BKGD: EXP from CTD PMID:25380136
- CAMK2D: EXP from CTD PMID:25380136
- PTN: EXP from CTD PMID:25380136
- COL5A2: EXP from CTD PMID:25380136
- RAC2: EXP from CTD PMID:25380136
- LUM (lumican): EXP from CTD PMID:25380136
- JAK2: EXP from CTD PMID:25380136; ISO PMID:24619965
- PFN1: EXP from CTD PMID:25380136
- MID1IP1: EXP from CTD PMID:25380136
- APOA1: ISO PMID:2123716
- BDH1: EXP from CTD PMID:17072980
- ADIPOQ: EXP from CTD PMID:14724832
- STAT3: treatment, ISO PMID:30346985
- IL2RG (interleukin 2 receptor subunit gamma): EXP from CTD PMID:25380136
- THBD: EXP from CTD PMID:25380136; ISO PMID:21112949
- BIRC5: ISO PMID:17938867
- NPAS2: EXP from CTD PMID:25380136
- ASAH1: EXP from CTD PMID:25380136
- CPS1: EXP from CTD PMID:15650968; ISO PMID:17539997
- ANGPTL3: EXP from CTD PMID:25380136
- FYN: EXP from CTD PMID:25380136
- AXL: EXP from CTD PMID:25380136
- BLOC1S2 (biogenesis of lysosomal organelles complex 1 subunit 2): EXP from CTD PMID:25380136
- ABCG1: EXP from CTD PMID:25380136
- PC (pyruvate carboxylase): EXP from CTD PMID:17072980
- NRROS: EXP from CTD PMID:25380136
- MEOX2: EXP from CTD PMID:25380136
- FOXA2: EXP from CTD PMID:25380136
- SMAD2: EXP from CTD PMID:16570350
- UBD: EXP from CTD PMID:25380136
- IGF1: EXP from CTD PMID:15591519; IDA PMID:16434425; ISO PMID:12800242 | treatment, ISO PMID:20198635
- CYP26A1: EXP from CTD PMID:25380136
- SMC2: EXP from CTD PMID:25380136
- KTN1: EXP from CTD PMID:25380136
- ATF3: EXP from CTD PMID:25380136
- DPP7: EXP from CTD PMID:25380136
- CYP2D6: ISO from CTD PMID:25380136
- STAC3 (SH3 and cysteine rich domain 3): EXP from CTD PMID:25380136
- METRNL: EXP from CTD PMID:25380136
- ZEB2 (zinc finger E-box binding homeobox 2): EXP from CTD PMID:25380136
- CDK1: EXP from CTD PMID:25380136
- OTUB2 (OTU deubiquitinase, ubiquitin aldehyde binding 2): EXP from CTD PMID:25380136
- SASH3: EXP from CTD PMID:25380136
- PRKCD (protein kinase C delta): EXP from CTD PMID:25380136
- TCF4: EXP from CTD PMID:25380136
- CES2: EXP from CTD PMID:17072980
- ASS1: ISO PMID:19914391
- IKBKG: EXP from CTD PMID:30737368
- MOB3A: EXP from CTD PMID:25380136
- TLR3: ISO PMID:27178735
- VAV1 (vav guanine nucleotide exchange factor 1): EXP from CTD PMID:25380136
- PROCR (protein C receptor): EXP from CTD PMID:25380136
- MMP2: EXP from CTD PMID:15095483
- LDHB: EXP from CTD PMID:25380136
- ITGB2: EXP from CTD PMID:25380136
- CXCL10: EXP from CTD PMID:25380136
- RNASE4: EXP from CTD PMID:17072980
- SRR: EXP from CTD PMID:25380136
- MINDY3 (MINDY lysine 48 deubiquitinase 3): EXP from CTD PMID:25380136
- ARRB2: EXP from CTD PMID:25380136; ISO PMID:17256744
- CNDP1: EXP from CTD PMID:25380136
- HJV: EXP from CTD PMID:25380136
- MAS1: ISO PMID:19793108
- PRUNE2: EXP from CTD PMID:25380136
- TES: EXP from CTD PMID:25380136
- LPL: EXP from CTD PMID:25380136
- GNGT2: EXP from CTD PMID:25380136
- ACTA2: EXP from CTD PMID:26435214; ISO PMID:29323718
- MMP8: EXP from CTD PMID:15057751
- TRAK2: EXP from CTD PMID:25380136
- F2R: EXP from CTD PMID:25380136
- COQ10A: EXP from CTD PMID:25380136
- RGS5: EXP from CTD PMID:25380136
- ADA (adenosine deaminase): EXP from CTD PMID:25380136
- PTGS2: EXP from CTD PMID:17565644
- IDUA: ISO PMID:6875476
- IGFBP7: EXP from CTD PMID:25380136 | treatment, ISO PMID:25691930
- NAGK (N-acetylglucosamine kinase): EXP from CTD PMID:25380136
- LTBP1: EXP from CTD PMID:25380136
- SMOC2: EXP from CTD PMID:25380136
- NUDT16: EXP from CTD PMID:25380136
- IL17A: ISO PMID:28465467 | treatment, ISO PMID:30346985

Disease: Experimental Liver Cirrhosis
Experimentally induced chronic injuries to the parenchymal cells in the liver to achieve a model for LIVER CIRRHOSIS.
Identifier: DOID:9001573
Synonyms: Experimental Hepatic Cirrhosis; Experimental Hepatic Fibrosis; Experimental Liver Cirrhoses
Parent terms: is a liver cirrhosis
